# negative regulation of gluconeogenesis

Organism: Homo sapiens
Source: Harmonizome dataset GO Biological Process Annotations
Set type: biological process
Association: gene-biological process associations from curated gene annotations
Measurement: association by literature curation

Any process that stops, prevents, or reduces the frequency, rate or extent of gluconeogenesis. (Gene Ontology, GO_0045721)

Genes (10):
- ADIPOQ (adiponectin, C1Q and collagen domain containing)
- C1QTNF12 (C1q and TNF related 12)
- C1QTNF3 (C1q and TNF related 3)
- CLK2 (CDC like kinase 2)
- GCK (glucokinase)
- IL6 (interleukin 6)
- INS (insulin)
- LEPR (leptin receptor)
- MTCL2 (microtubule crosslinking factor 2)
- SERPINA12 (serpin family A member 12)

Link: http://amigo.geneontology.org/amigo/term/GO:0045721
